Gene set: TG(18:3(6Z,9Z,12Z)/20:0/18:3(6Z,9Z,12Z))
Species: Homo sapiens
Database: Harmonizome dataset HMDB Metabolites of Enzymes
Link: http://www.hmdb.ca/metabolites/HMDB52901
Set type: metabolite
Association: protein-metabolite associations by manual literature curation
Measurement: association by literature curation

Genes (34):
APOA1, APOA4, APOA5, APOB, APOC3, APOE, CD36, CEL, CES1, CETP, CPT1A, CPT1B, CPT2, DGAT1, DGAT2, LIPA, LIPC, LIPE, LIPF, LIPG, LPL, MGLL, MOGAT1, MOGAT2, MOGAT3,
MTTP, P4HB, PLB1, PNLIP, PNLIPRP1, PNLIPRP2, PNPLA3, PNPLA4, SLC27A1
